Organism: Homo sapiens
Source: Harmonizome dataset Reactome Pathways 2024
Set type: pathway
Association: protein-pathway associations from curated pathways
Measurement: association by literature curation

Genes (110):
- NNMT (nicotinamide N-methyltransferase)
- BPNT2 (3'(2'), 5'-bisphosphate nucleotidase 2)
- GLYATL1 (glycine-N-acyltransferase like 1)
- ESD (esterase D)
- GSTM2 (glutathione S-transferase mu 2)
- TPST1 (tyrosylprotein sulfotransferase 1)
- SLC35D1 (solute carrier family 35 member D1)
- GSTT1 (glutathione S-transferase theta 1)
- ACSM4 (acyl-CoA synthetase medium chain family member 4)
- UGT1A4 (UDP glucuronosyltransferase family 1 member A4)
- CNDP2 (carnosine dipeptidase 2)
- NAT2 (N-acetyltransferase 2)
- GLYATL2 (glycine-N-acyltransferase like 2)
- UGT2B15 (UDP glucuronosyltransferase family 2 member B15)
- GSTA5 (glutathione S-transferase alpha 5)
- GSTM1 (glutathione S-transferase mu 1)
- UGT2B7 (UDP glucuronosyltransferase family 2 member B7)
- SULT1C4 (sulfotransferase family 1C member 4)
- GSTP1 (glutathione S-transferase pi 1)
- ABHD14B (abhydrolase domain containing 14B)
- GSS (glutathione synthetase)
- HPGDS (hematopoietic prostaglandin D synthase)
- SULT1A4 (sulfotransferase family 1A member 4)
- GCLM (glutamate-cysteine ligase modifier subunit)
- SLC35D2 (solute carrier family 35 member D2)
- UXS1 (UDP-glucuronate decarboxylase 1)
- UGT1A5 (UDP glucuronosyltransferase family 1 member A5)
- MAT2A (methionine adenosyltransferase 2A)
- GSTA3 (glutathione S-transferase alpha 3)
- AS3MT (arsenite methyltransferase)
- UGDH (UDP-glucose 6-dehydrogenase)
- GCLC (glutamate-cysteine ligase catalytic subunit)
- SULT1C2 (sulfotransferase family 1C member 2)
- SULT1E1 (sulfotransferase family 1E member 1)
- ACSM5 (acyl-CoA synthetase medium chain family member 5)
- UGT2B28 (UDP glucuronosyltransferase family 2 member B28)
- SULT1B1 (sulfotransferase family 1B member 1)
- ACSM2B (acyl-CoA synthetase medium chain family member 2B)
- UGT2B10 (UDP glucuronosyltransferase family 2 member B10)
- SULT1A3 (sulfotransferase family 1A member 3)
- GLYAT (glycine-N-acyltransferase)
- MAT2B (methionine adenosyltransferase 2 non-catalytic beta subunit)
- COMT (catechol-O-methyltransferase)
- GSTO1 (glutathione S-transferase omega 1)
- UGT3A1 (UDP glycosyltransferase family 3 member A1)
- SULT1A2 (sulfotransferase family 1A member 2)
- MAT1A (methionine adenosyltransferase 1A)
- PAPSS2 (3'-phosphoadenosine 5'-phosphosulfate synthase 2)
- SULT2B1 (sulfotransferase family 2B member 1)
- GGT7 (gamma-glutamyltransferase 7)
- TPST2 (tyrosylprotein sulfotransferase 2)
- GGT6 (gamma-glutamyltransferase 6)
- GSTM4 (glutathione S-transferase mu 4)
- CYP1A2 (cytochrome P450 family 1 subfamily A member 2)
- MTRR (5-methyltetrahydrofolate-homocysteine methyltransferase reductase)
- UGT2B4 (UDP glucuronosyltransferase family 2 member B4)
- UGP2 (UDP-glucose pyrophosphorylase 2)
- UGT1A8 (UDP glucuronosyltransferase family 1 member A8)
- MTR (5-methyltetrahydrofolate-homocysteine methyltransferase)
- GSTT2B (glutathione S-transferase theta 2B)
- GLYATL3 (glycine-N-acyltransferase like 3)
- MGST3 (microsomal glutathione S-transferase 3)
- AKR1A1 (aldo-keto reductase family 1 member A1)
- UGT1A9 (UDP glucuronosyltransferase family 1 member A9)
- MGST1 (microsomal glutathione S-transferase 1)
- MGST2 (microsomal glutathione S-transferase 2)
- GSTM5 (glutathione S-transferase mu 5)
- BPNT1 (3'(2'), 5'-bisphosphate nucleotidase 1)
- GSTO2 (glutathione S-transferase omega 2)
- NAT1 (N-acetyltransferase 1)
- OPLAH (5-oxoprolinase, ATP-hydrolysing)
- UGT3A2 (UDP glycosyltransferase family 3 member A2)
- TRMT112 (tRNA methyltransferase activator subunit 11-2)
- UGT2B17 (UDP glucuronosyltransferase family 2 member B17)
- SLC26A1 (solute carrier family 26 member 1)
- UGT2A1 (UDP glucuronosyltransferase family 2 member A1 complex locus)
- UGT1A6 (UDP glucuronosyltransferase family 1 member A6)
- GSTZ1 (glutathione S-transferase zeta 1)
- SULT1A1 (sulfotransferase family 1A member 1)
- PAPSS1 (3'-phosphoadenosine 5'-phosphosulfate synthase 1)
- UGT2B11 (UDP glucuronosyltransferase family 2 member B11)
- SLC35B3 (solute carrier family 35 member B3)
- ACSM1 (acyl-CoA synthetase medium chain family member 1)
- SLC35B2 (solute carrier family 35 member B2)
- GSTA4 (glutathione S-transferase alpha 4)
- GSTK1 (glutathione S-transferase kappa 1)
- UGT1A1 (UDP glucuronosyltransferase family 1 member A1)
- SLC26A2 (solute carrier family 26 member 2)
- GSTA2 (glutathione S-transferase alpha 2)
- UGT1A7 (UDP glucuronosyltransferase family 1 member A7)
- CHAC2 (ChaC glutathione specific gamma-glutamylcyclotransferase 2)
- GGT5 (gamma-glutamyltransferase 5)
- HEMK2 (HemK methyltransferase 2, ETF1 glutamine and histone H4 lysine)
- CHAC1 (ChaC glutathione specific gamma-glutamylcyclotransferase 1)
- UGT2A3 (UDP glucuronosyltransferase family 2 member A3)
- TPMT (thiopurine S-methyltransferase)
- ACSM2A (acyl-CoA synthetase medium chain family member 2A)
- GGCT (gamma-glutamylcyclotransferase)
- ABHD10 (abhydrolase domain containing 10, depalmitoylase)
- SULT6B1 (sulfotransferase family 6B member 1)
- GSTM3 (glutathione S-transferase mu 3)
- PODXL2 (podocalyxin like 2)
- GGT1 (gamma-glutamyltransferase 1)
- GSTA1 (glutathione S-transferase alpha 1)
- SULT4A1 (sulfotransferase family 4A member 1)
- UGT1A10 (UDP glucuronosyltransferase family 1 member A10)
- SULT2A1 (sulfotransferase family 2A member 1)
- AHCY (adenosylhomocysteinase)
- UGT1A3 (UDP glucuronosyltransferase family 1 member A3)
- GSTT2 (glutathione S-transferase theta 2 (gene/pseudogene))

Set: Phase II - Conjugation of compounds
Link: https://reactome.org/PathwayBrowser/#/R-HSA-156580
